Organism: Mus musculus
Source: SMPDB, Enrichment Map gene sets
Note: members projected from human orthologs

Genes (7):
Pik3r6, Prkca, Plcb1, Plcg1, Pik3cg, Vav1, Akt1

Pathway: Phospholipase C Signaling Pathway
Identifier: SMP0063783
